su5402
Homo sapiens, DSigDB

Evidence: Therapeutic Target Database

Inhibitor (3):
FGFR3, FGFR1, KDR

Antagonist (1):
- HTR1A (5-hydroxytryptamine receptor 1A)
